# GLI4 (GLI family zinc finger 4)

Organism: Homo sapiens
Source: ChEA3 tissue library, endocrine glands
Content: genes co-expressed with the factor in samples of this tissue

Co-expressed genes (300):
RPSAP17, SLC17A8, AC008264.4, SPIN4, TUBBP10, MTCO2P15, RP11-272G22.2, RP11-277B15.1, RP11-409K15.1, TUBB7P, RPL5P6, RP11-972K6.1, HMGN2P27, DEPDC5, RP11-570P14.1, RP11-820K3.2, PLA2G4D, PEX11B, C2orf80, CDC20P1, ERP29P1, PTTG2, RP11-555K12.2, AC090804.1, DAZAP2P1,
RGPD4, RPS2P35, MIGA2, RPL21P28, RP11-211N8.3, RPL29P33, TRMT61B, LRFN1, OTX1, RPS2P52, BSCL2, OSR2, RMI2, CDC20, TIGD5, PMS2P5, RP11-196I18.3, NSUN7, ZC3H18, BLOC1S4, KCTD21, CRYBB2, CHCHD6, TPSB2, ONECUT1,
RP11-509M23.1, GPR26, AKR1D1, CDK4P1, YBEY, RP4-673D20.3, MTCO3P21, IFI35, NUDT15, RP11-313P13.4, RPL21P131, COPS7A, CNGA1, CCDC28B, ZNF749, CUL7, HNRNPCP4, CTD-2192J16.24, HDHD3, CCDC34, EEF1A1P42, RP11-79P5.3, THNSL1, MRPL50P2, PATE4,
TRIM6, RAD9B, DPF2, HOXA7, CFAP418, CTD-2369P2.12, MPST, RP11-104D3.2, GTSE1, RPUSD2, RP11-180P8.5, OTUB2, BANP, PFDN1, DNAH9, CHCHD5, PDF, CTD-2583A14.9, TST, FOXD2, GAP43, UPK3B, DDX56, RP11-864G5.1, RFC2,
ZNF239, PCDHA5, CPSF3, ARL5C, COMMD7, USP9YP4, SHARPIN, PCDHA9, FAM153A, RP11-166B2.1, APEX2, CLNK, SPDYA, ATG4B, RPL31P7, CTNNBIP1, POLE3, ACTR3C, NDUFS3, GPT2, VSIR, IMPG2, ASPSCR1, CDT1, RPL7AP31,
APOH, RPL36AP26, INTS12, EXOSC3P1, RPS7P15, CCT7, HSPE1P11, MTHFS, EXOSC3, CTB-159G17.3, AL022067.1, FAM234A, AC079753.4, AC009060.2, RP11-597G23.1, CLUL1, HMGN2, ST20-MTHFS, LYAR, MSI1, SYNGR1, NADK2, TP53RK, ATG9A, EEF1B2P3,
FNDC10, GPRASP2, RP11-326E7.1, AC068044.1, ZBTB45, RP11-44F14.1, PORCN, HMGN2P4, STX1B, CAVIN3, FAU, RP11-6K23.1, CHKB-CPT1B, TRIM65, WDR45, DLAT, MRPS26, LGSN, CTD-2547L16.3, WDR97, TRIP10, EEF1A1P38, IFNLR1, LIN37, COMMD8,
TMEM132B, LEAP2, RPS2P4, GOLPH3L, ZNF326, RIN1, OPA3, MAML3, IL17RE, C8orf76, MND1, PSMA7, DHRS12, RP11-477G18.1, ARNT, TMEM216, TIRAP, BCL7A, SH3BP2, RP11-393N4.2, DCTN3, FXN, VSX1, H2AZ1, ANKRD10,
RP11-231P20.2, RPSAP69, BUD23, FAM153CP, HEMK2, RPS2P46, ZFAND4, SPSB4, SPMIP5, RP13-198D9.4, MED18, SYT15, WDHD1, MIS18A, PMS2, PTTG1, AC098614.2, PEBP1P2, MRFAP1L1, COA1, RHNO1, SLCO1A2, MLH3, DDT, RP11-364L4.1,
CENPN, TMEM126B, UQCC3, PCDHB13, ZNF19, UBIAD1, RPSAP49, RP11-209M4.1, RPS9P1, RP11-346I3.2, PCBD2, NPAP1P2, RHOF, NDUFS8, KLHL27, CTCF, ZNF816, CTD-2651B20.5, FAR2P2, KRT15, HSPA9P1, ZNF69, RP1-182O16.1, WDR12, ORAI1,
SENP3-EIF4A1, RP11-506B6.7, CCDC162P, ITFG2, RHOJ, VPS54, TMEM208, PLPP5, CHKB, TGFB2, TYSND1, PRPF31, FMO3, RP11-16L9.1, PTCD2, DNAH10OS, MKRN9P, CHMP4C, TRPM6, RPL24P2, UFC1, NDUFA11, GRM7, AC017081.1, AC017081.3,
ZNF43, FRMD1, DSTNP2, RPS23P8, ZNF74, HYCC1, TAS2R4, LRRC74BNL, RP11-253E3.1, POLR2A, C1orf52, RAB9A, KBTBD8, PHF20, AC013474.4, TRHDE, CFDP1, CD99L2, TUBB4B, BANF1P3, ZNF24, CLBA1, FCAR, RAB13, CTRC
